Organism: Mus musculus
Source: PTMsigDB
Category: kinase substrate sites curated by PhosphoSitePlus

Substrates and sites (41):
- Prkn (parkin RBR E3 ubiquitin protein ligase): S131
- Ahnak (AHNAK nucleoprotein): S5555; S5566; S4906
- Zc3h10 (zinc finger CCCH type containing 10): S126
- Myf6 (myogenic factor 6): S31; S42
- Cebpb (CCAAT/enhancer binding protein beta): T188
- Tcf3 (transcription factor 3): S140
- P42225: S727
- Aqp2 (aquaporin 2): S261
- Sp7 (Sp7 transcription factor 7): S73; S77
- Xbp1 (X-box binding protein 1): S61; T48
- Nfatc4 (nuclear factor of activated T cells, cytoplasmic, calcineurin dependent 4): S170; S168
- Ass1 (argininosuccinate synthetase 1): S219
- Myb (Myb proto-oncogene, transcription factor): T486
- Hspa5 (heat shock protein family A (Hsp70) member 5): T649
- Clic1 (chloride intracellular channel 1): S146
- Mapk14 (mitogen-activated protein kinase 14): T180; Y182
- Atg5 (autophagy related 5): T75
- Stat3 (signal transducer and activator of transcription 3): S727
- Nfatc2 (nuclear factor of activated T cells, cytoplasmic, calcineurin dependent 2): S79
- P84244: S28
- Mtres1 (mitochondrial transcription rescue factor 1): S106; S116
- Trp53 (transformation related protein 53): S18
- Krt8 (keratin 8): S80; S438
- Prdx6 (peroxiredoxin 6): T93
- Foxo1 (forkhead box O1): S475; S326; S429; T557; S413; S467; S284; S295
- Ripor1 (RHO family interacting cell polarization regulator 1): S875
- Stat4 (signal transducer and activator of transcription 4): S722
- Hnrnph1 (heterogeneous nuclear ribonucleoprotein H1): S104
- Hnrnph2 (heterogeneous nuclear ribonucleoprotein H2): S104
- Mitf (melanogenesis associated transcription factor): S307
- Atf2 (activating transcription factor 2): T51; T53
- Pgrmc1 (progesterone receptor membrane component 1): S181
- Rarg (retinoic acid receptor, gamma): S68; S66
- Iws1 (IWS1, SUPT6 interacting protein): S183; S185
- Gata3 (GATA binding protein 3): S308
- Smarcd3 (SWI/SNF related BAF chromatin remodeling complex subunit D3): T229
- Cryab (crystallin, alpha B): S59
- Ranbp2 (RAN binding protein 2): S2505
- Kcnd2 (potassium voltage-gated channel, Shal-related family, member 2): T607
- Ulk1 (unc-51 like kinase 1): S757
- Akt1 (Akt serine/threonine kinase 1): S473; T308

Kinase: P38A/Mapk14
